# gluconolactonase activity

Organism: Homo sapiens
Source: Gene Ontology annotations
Aspect: molecular function
Evidence codes: IBA biological aspect of ancestor; IDA direct assay; IEA electronic annotation

Catalysis of the reaction: D-glucono-1,5-lactone + H2O = D-gluconate.

Genes annotated directly (1):
- RGN (regucalcin): enables, IDA PMID:20329768; IDA PMID:23349732; IEA; IBA

Identifier: GO:0004341
Parent terms: is a carboxylic ester hydrolase activity
